Organism: Mus musculus
Source: CellMarker 2.0
Tissue: Undefined
Condition: Melanoma

Marker genes (1):
- Itgam (integrin alpha M): experiment (PMID 34261797)

Cell type: Myeloid cell, Undefined, Melanoma
Cell Ontology: CL:0000763
Papers: Low-dose targeted radionuclide therapy renders immunologically cold tumors responsive to immune checkpoint blockade. Science translational medicine 2021 (PMID 34261797)
